GO term: meiotic sister chromatid cohesion
Species: Gallus gallus
Database: Gene Ontology annotations
Description: The cell cycle process in which sister chromatids of a replicated chromosome are joined along the entire length of the chromosome during meiosis.
Identifier: GO:0051177
Parent terms: is a sister chromatid cohesion
Child terms with annotated genes: meiosis I sister chromatid cohesion (1); meiotic sister chromatid cohesion, centromeric (3)
Aspect: biological process
Evidence codes: IBA biological aspect of ancestor; IEA electronic annotation

Genes annotated directly (2):
- HORMAD1 (HORMA domain containing 1): involved in, IEA
- HORMAD2 (HORMA domain containing 2): involved in, IEA

Genes annotated directly: involved in, IBA (4):
LOC424111, PPP2R5D, SGO1, SGO2

Further genes annotated to more specific terms (3):
BUB1, MEIKIN, BUB1B
